Cell type: Cancer stem cell, Undefined, Cervical cancer
Species: Homo sapiens
Database: CellMarker 2.0
Papers: Identification of a cancer stem cell-like side population in the HeLa human cervical carcinoma cell line. Oncology letters 2013 (PMID 24260061) | Hiwi facilitates chemoresistance as a cancer stem cell marker in cervical cancer. Oncology reports 2014 (PMID 25119492)
Tissue: Undefined
Condition: Cervical cancer

Marker genes (2):
- PROM1 (prominin 1): reported as CD133; experiment (PMID 24260061)
- PIWIL1 (piwi like RNA-mediated gene silencing 1): experiment (PMID 25119492)
